tail swelling
Caenorhabditis elegans, WormBase phenotype annotations

Swelling in the post anal region compared to control. In C. elegans this swelling can be associated with infection from the nematode-specific bacterial pathogen, Microbacterium nematophilum.

Identifier: WBPhenotype:0000338
Parent terms: is a tail morphology variant

Genes whose perturbation gives this phenotype (10):
- clec-17 (CUB domain-containing protein): (RNAi) WBPaper00027722
- clec-60 (VWFA domain-containing protein): (RNAi) WBPaper00027722; (RNAi) WBPaper00044718
- ist-1 (IRS-type PTB domain-containing protein): (RNAi) WBPaper00027722
- glf-1 (Amine oxidase domain-containing protein): (allele) WBPaper00035194
- 21ur-8828 (ncRNA): (allele) WBPaper00035194
- alh-10 (Aldehyde dehydrogenase domain-containing protein): (RNAi) WBPaper00027722
- 21ur-15611 (ncRNA): (allele) WBPaper00035194
- clec-86 (C-type lectin domain-containing protein): (RNAi) WBPaper00027722
- thn-2 (Pathogenesis-related protein 5-like): (RNAi) WBPaper00027722
- cav-2 (Caveolin-2): (allele) WBPaper00046406
